regulation of epithelial cell proliferation (GO:0050678)
Mus musculus, miEAA, GO Annotations indirect mature

microRNAs (87):
mmu-miR-675-3p, mmu-miR-466e-5p, mmu-miR-34a-3p, mmu-miR-669j, mmu-miR-221-3p, mmu-miR-139-5p, mmu-miR-466a-5p, mmu-miR-384-5p, mmu-miR-669k-3p, mmu-miR-431-5p, mmu-miR-669e-5p, mmu-miR-23b-3p, mmu-miR-181a-5p, mmu-miR-3057-5p, mmu-miR-543-3p, mmu-miR-146b-5p, mmu-miR-338-3p, mmu-miR-451a, mmu-miR-34a-5p, mmu-miR-706, mmu-miR-9-5p, mmu-miR-1192, mmu-miR-344f-5p, mmu-miR-183-5p, mmu-miR-297a-5p,
mmu-miR-27a-3p, mmu-miR-24-3p, mmu-miR-362-3p, mmu-miR-690, mmu-miR-329-3p, mmu-miR-694, mmu-miR-16-5p, mmu-miR-466l-5p, mmu-miR-669h-3p, mmu-miR-7b-5p, mmu-miR-324-3p, mmu-miR-34b-5p, mmu-miR-466i-3p, mmu-miR-23b-5p, mmu-miR-19a-3p, mmu-miR-146a-3p, mmu-miR-27b-3p, mmu-miR-380-3p, mmu-miR-1a-3p, mmu-miR-466d-5p, mmu-miR-30a-5p, mmu-miR-1187, mmu-miR-30c-5p, mmu-miR-1843b-5p, mmu-miR-223-3p,
mmu-miR-511-3p, mmu-miR-30b-5p, mmu-miR-146a-5p, mmu-miR-466k, mmu-miR-665-3p, mmu-miR-136-5p, mmu-miR-448-3p, mmu-miR-222-3p, mmu-miR-802-5p, mmu-miR-466i-5p, mmu-miR-677-5p, mmu-miR-3082-5p, mmu-miR-297c-5p, mmu-miR-362-5p, mmu-miR-1928, mmu-miR-495-3p, mmu-miR-15a-5p, mmu-miR-124-3p, mmu-miR-30d-5p, mmu-miR-301b-3p, mmu-miR-297b-5p, mmu-miR-759, mmu-miR-466p-5p, mmu-miR-582-5p, mmu-miR-34c-5p,
mmu-miR-494-3p, mmu-miR-133a-5p, mmu-miR-30e-5p, mmu-miR-140-5p, mmu-miR-26a-5p, mmu-miR-219a-5p, mmu-miR-1933-3p, mmu-miR-3074-2-3p, mmu-miR-758-3p, mmu-miR-540-3p, mmu-miR-669i, mmu-miR-199b-3p
